USF3 (upstream transcription factor family member 3)
Homo sapiens, ChEA3 tissue library, brain

Content: genes co-expressed with the factor in samples of this tissue

Co-expressed genes (300):
ZNF91, WDPCP, FAM241A, TMEM212, BLOC1S6, GADL1, TMEM45A, ANKRD36BP2, PDS5B, CYSLTR1, TMEM182, RPAP2, FRK, SULT1B1, ZSCAN30, TNRC6B, MORC4, FSIP2, IQCF3, KLRD1, KPNA5, TAOK1, NEDD4, TBC1D8B, CCDC30,
ASB3, ZNF292, GRIN2B, ARHGAP15, KIAA1328, ADAMTSL3, KYNU, RP11-484L7.2, ASTN2, ZDHHC20P1, MIPOL1, CCDC125, HTN1, CTD-2554C21.2, TIGD1, FLRT2, LRRC7, PUS7L, SFT2D2, TULP4, GHSR, B4GALNT2, INTU, CFAP54, CFAP69,
AC008072.1, SPATA6L, TET2, PARP15, SGO1P1, ZC3H11D, RP11-667F9.1, RGPD8, ATP9B, AP000769.1, RP11-47I22.4, ATP10B, ABCA9, ZNF483, ODF2L, TTC3, KCNE4, PCM1, ABCC9, SHISA9, NOPCHAP1, SMG1P1, SLC16A7, CEP350, DNAH7,
FNIP1, REL, NFAT5, C4BPB, RASEF, MBD5, RP11-749H20.3, RFX3, VPS13C, TTN, FAM228B, SBF2, HELB, FMO5, EFCAB9, ANKRD36C, FCRL5, PATE4, ERVW-1, RABGAP1L, XAF1, BIRC6, REXO1L1P, DENND4A, RP11-124L9.2,
BAZ2B, CYB5R4, SLC38A6, ALMS1, DMD, RP11-434J24.2, CYP3A5, EYS, ZNF471, MACF1, MAP2, AKR1B15, RDH16, ZNF638, ZNF460, SMG1, TP53BP1, DST, NF1, FTO, NBEA, ORC4, OSBPL8, APC, MGA,
RP11-468N14.11, AC098826.5, PCDH9, AL023806.1, ACOT11, XRN1, ADAM32, HTN3, FUT9, TRIM33, GRM7, MPV17L, HELZ, FER, LCLAT1, TPH2, ZEB2, CYSLTR2, ANKRD36, ZNF736, TANC2, AK3P4, WHAMMP2, MAP1B, FBXO15,
RPL6P5, TBC1D32, UGGT2, TRPM7, TRPS1, CPLANE1, PCNX1, SHC4, TMEM33, CDC42BPA, ZNF382, NAV3, LTV1P1, ERC2, CFLAR, MYO9A, LIN7C, CSMD3, TCAF2, SHPRH, SLFN12L, RP11-455G16.1, PPP1R12A, VPS13B, GSTO2,
ZNF451, ZNF562, CBX5, PEAK1, ANKRD17, BNIP2, OPHN1, EIF2AK2, EFCAB6, WDFY3, ADD2, RP11-307A17.2, WDR17, TRAPPC3L, KMT2C, KIR2DL4, JMJD1C, SETD2, REV3L, TRPC5, FAT3, PPIP5K2, CCDC88A, BTBD8, DYNAP,
PPP1R9A, USP34, ACSM2A, HSPE1P13, PREX2, CDKL5, SATB2, BRWD3, POTEC, MYLK3, SLC8A1, RALGAPA1, ROCK2, IL1RAPL1, RP11-526A4.1, C4orf36, EPHA6, DELEC1, NHSL1, PHC3, ZNF621, BLTP1, TOR1AIP2, CCDC144A, PIK3C3,
REDIC1, ZNF670-ZNF695, RGPD5, XKR4, HTRA4, SOD2, RANP7, RP11-536C10.3, GALR1, HERC1, CSPG4P12, RGPD6, ERBB4, FGD4, RP13-346H10.2, ANKLE1, AGO3, BRAF, VCPIP1, CARMIL1, OGA, ZNF714, RC3H1, ZNF8, ICA1L,
CTD-3187F8.12, USP33, HLA-DQA1, N4BP2L2, NIBAN3, PCLO, CTD-2045M21.1, OPRM1, PCDHA4, RUFY3, ERCC6, RP11-750I4.2, GPATCH2L, ARID1B, LINC02898, AKT3, SACS, LRP1B, FRYL, TCF23, PAFAH1B2, RP1-128O3.5, WDR35, KCNH5, TCF4,
MAPK1IP1L, BMS1P1, APOL4, KLHL24, KIR3DX1, RP11-235G24.2, RP11-153M7.3, JAK2, SMG1P3, ZNF300, NTRK3, MRE11, CEP170, PARGP1, CA5B, AP002962.1, DNAH6, SYT14, PPP1CB, RP11-9J18.1, ERC1, ROBO2, ABCA6, CSRNP3, EPPIN
